Organism: Homo sapiens
Source: miEAA, miRPathDB Reactome mature

microRNAs (22):
- hsa-let-7a-5p
- hsa-miR-100-5p
- hsa-miR-1250-5p
- hsa-miR-125b-5p
- hsa-miR-1260b
- hsa-miR-149-5p
- hsa-miR-16-5p
- hsa-miR-18a-3p
- hsa-miR-208a-3p
- hsa-miR-208b-3p
- hsa-miR-222-3p
- hsa-miR-331-3p
- hsa-miR-423-3p
- hsa-miR-425-5p
- hsa-miR-4477a
- hsa-miR-484
- hsa-miR-488-3p
- hsa-miR-615-3p
- hsa-miR-652-3p
- hsa-miR-653-5p
- hsa-miR-744-5p
- hsa-miR-92a-3p

microRNA set: Translation initiation complex formation
